Organism: Homo sapiens
Source: GTRD 20.06 (part 4 of 4)
Method: at least one ChIP-seq meta-cluster of the factor in the promoter, -1000 to +100 bp from the transcription start site

Bound genes, continued:
RBBP4, RBBP5, RBBP8, RBFA, RBFOX2, RBIS, RBKS, RBL1, RBL2, RBM14, RBM14-RBM4, RBM15, RBM17, RBM18, RBM22, RBM23, RBM25, RBM26, RBM26-AS1, RBM27, RBM27-POU4F3, RBM28, RBM3, RBM33, RBM33-DT,
RBM39, RBM42, RBM43, RBM45, RBM47, RBM4B, RBM5, RBM6, RBM8A, RBMS2, RBMS3, RBMS3-AS3, RBMXL1, RBP1, RBPJ, RBPJL, RBPMS, RBX1, RCAN1, RCBTB2, RCC1, RCC1L, RCC2, RCCD1, RCE1,
RCL1, RCOR1, RCOR3, RDH10-AS1, RDH14, RDM1, RECQL, RECQL5, REEP3, REEP5, REL, REL-DT, RELA, RELL1, REPIN1, REPS1, RERE, RERG, RESF1, REST, RETREG2, RETSAT, REV1, REV3L, REX1BD,
REXO1, REXO2, RFC2, RFC4, RFC5, RFFL, RFNG, RFTN1, RFX1, RFX2, RFX3, RFX5, RFX5-AS1, RFXANK, RGCC, RGL1, RGL2, RGL4, RGMA, RGMB, RGS10, RGS12, RGS14, RGS19, RGS20,
RGS22, RGS3, RGS5, RGS9, RHAG, RHBDD1, RHBDD2, RHBDD3, RHBDF1, RHBDF2, RHBDL1, RHBDL3, RHCE, RHEX, RHOA, RHOBTB3, RHOC, RHOF, RHOG, RHOH, RHOQ, RHOT1, RHOXF1-AS1, RHPN2, RIC1,
RIC8B, RIF1, RILP, RILPL2, RIMBP3, RIMBP3B, RIMKLB, RIMOC1, RIMS3, RIN1, RIN3, RING1, RINL, RIOK2, RIOK3, RIOX1, RIPK1, RIPK2, RIPK4, RIPOR2, RIPOR3, RIPOR3-AS1, RIPPLY1, RIT1, RMC1,
RMI1, RMI2, RMND1, RN7SK, RN7SKP127, RN7SKP13, RN7SKP141, RN7SKP168, RN7SKP181, RN7SKP192, RN7SKP260, RN7SKP4, RN7SKP9, RN7SKP92, RN7SL160P, RN7SL181P, RN7SL183P, RN7SL2, RN7SL296P, RN7SL30P, RN7SL328P, RN7SL38P, RN7SL391P, RN7SL443P, RN7SL525P,
RN7SL531P, RN7SL555P, RN7SL592P, RN7SL632P, RN7SL672P, RN7SL688P, RN7SL68P, RN7SL692P, RN7SL698P, RN7SL736P, RN7SL75P, RN7SL784P, RNA5S12, RNA5S17, RNA5S6, RNA5SP146, RNA5SP152, RNA5SP184, RNA5SP21, RNA5SP283, RNA5SP324, RNA5SP357, RNA5SP488, RNA5SP493, RNA5SP82,
RNA5SP96, RNASE11, RNASEH1, RNASEH1-DT, RNASEH2A, RNASEL, RNASET2, RND2, RND3, RNF103-CHMP3, RNF113A, RNF115, RNF121, RNF138, RNF139, RNF139-DT, RNF14, RNF144B, RNF145, RNF166, RNF168, RNF170, RNF185, RNF187, RNF19A,
RNF2, RNF207, RNF212B, RNF214, RNF215, RNF216, RNF216P1, RNF217, RNF220, RNF24, RNF31, RNF34, RNF43, RNF44, RNF6, RNF7, RNFT2, RNH1, RNPEP, RNPEPL1, RNPS1, RNU1-1, RNU1-108P, RNU1-19P, RNU11,
RNU12, RNU2-34P, RNU2-52P, RNU2-63P, RNU2-6P, RNU4-1, RNU4-13P, RNU4-2, RNU4-38P, RNU4-83P, RNU4-92P, RNU4-9P, RNU4ATAC, RNU4ATAC18P, RNU5A-1, RNU5B-1, RNU5B-4P, RNU5D-1, RNU5E-1, RNU5E-4P, RNU5E-6P, RNU5F-1, RNU6-1, RNU6-1039P, RNU6-1050P,
RNU6-107P, RNU6-1216P, RNU6-1262P, RNU6-1301P, RNU6-158P, RNU6-169P, RNU6-170P, RNU6-218P, RNU6-230P, RNU6-266P, RNU6-29P, RNU6-327P, RNU6-354P, RNU6-584P, RNU6-742P, RNU6-8, RNU6-800P, RNU6-841P, RNU6-859P, RNU6ATAC32P, RNU7-1, RNU7-27P, RNU7-55P, RNU7-60P, RNVU1-14,
RNVU1-15, RNVU1-18, RNVU1-19, RNVU1-2, RNVU1-21, RNVU1-22, RNVU1-26, RNVU1-27, RNVU1-28, RNVU1-2A, RNVU1-3, RNVU1-31, RNVU1-32, RNVU1-34, RNVU1-4, RNVU1-6, RNVU1-7, RNY1, RNY3P11, RNY4, RO60, ROBO1, ROCK2, ROGDI, ROM1,
ROMO1, ROR1, RORA-AS1, RORB, ROSSALIND, RPA2, RPA3, RPAIN, RPF1, RPF2, RPH3AL, RPIA, RPL10, RPL10A, RPL10P15, RPL11, RPL12, RPL13A, RPL13P5, RPL14, RPL15, RPL17P41, RPL18, RPL18P10, RPL21,
RPL21P122, RPL21P2, RPL22, RPL22L1, RPL23AP6, RPL23AP77, RPL23AP79, RPL23AP81, RPL26P5, RPL27, RPL27A, RPL29, RPL3, RPL30, RPL30P12, RPL31, RPL31P29, RPL31P58, RPL32, RPL34, RPL34-DT, RPL35, RPL36, RPL36A, RPL36A-HNRNPH2,
RPL36AL, RPL37, RPL38, RPL41, RPL4P4, RPL6, RPL7AP74, RPL7L1, RPL7P25, RPL7P50, RPL8, RPL9, RPL9P19, RPL9P24, RPLP2, RPLP2P4, RPP21, RPP38, RPP40, RPPH1, RPRD1B, RPRM, RPS13, RPS14, RPS15A,
RPS15AP29, RPS15P1, RPS16, RPS18, RPS18P3, RPS19, RPS19BP1, RPS20, RPS20P28, RPS21, RPS21-DT, RPS23, RPS24P10, RPS25, RPS26, RPS26P21, RPS26P59, RPS27AP4, RPS27P30, RPS29, RPS2P36, RPS3, RPS3A, RPS3AP18, RPS5,
RPS5P5, RPS6KA1, RPS6KA2, RPS6KA3, RPS6KB2, RPS6KC1, RPS7, RPS8, RPS9, RPSA, RPSAP31, RRAGA, RRAGAP1, RRAGC, RRAGC-DT, RRAS, RRAS2, RRBP1, RRM1, RRM2B, RRP1B, RRS1, RRS1-DT, RSBN1, RSF1,
RSPH4A, RSPO2, RSRC1, RSRP1, RTBDN, RTCA, RTCB, RTEL1, RTF1, RTF2, RTL1, RTL10, RTN2, RTN3, RTN4, RTRAF, RTTN, RUFY2, RUFY3, RUFY4, RUMY1, RUNDC3A, RUNX1T1, RUSC2, RUSF1,
RUSF1-DT, RUVBL1, RUVBL2, RWDD1, RWDD2A, RWDD3, RWDD3-DT, RXRA, S100A11, S100A2, S100A4, S100A5, S100PBP, S100Z, S1PR5, SAAL1, SAC3D1, SACK1A, SACK1F, SACK1H, SACM1L, SAE1, SAFB, SAFB2, SALL2,
SAMD10, SAMD11, SAMD3, SAMD4A, SAMD4B, SAMD9, SAMD9L, SAMM50, SAP130, SAP18, SAP18P3, SAP25, SAP30, SAP30-DT, SAP30BP, SAPCD2, SAR1A, SAR1B, SARDH, SARS2, SART1, SART3, SASH3, SASS6, SAT2,
SATB1, SATB2, SAV1, SAXO1, SAXO2, SAXO3, SAXO5, SBF1, SBF2, SBF2-AS1, SBNO1, SBNO2, SC5D, SCAF1, SCAF11, SCAI, SCAMP1, SCAMP3, SCAMP4, SCAP, SCAPER, SCARB1, SCARNA13, SCARNA16, SCARNA17,
SCARNA2, SCAT1, SCCPDH, SCFD1, SCFD2, SCG2, SCG3, SCGB2A1, SCIN, SCIRT, SCLT1, SCMH1, SCML4, SCN1B, SCN2B, SCN4B, SCO1, SCO2, SCP2, SCRIB, SCRN2, SCRN3, SCRT2, SCUBE1-AS1, SCYL2,
SCYL2P1, SCYL3, SDAD1, SDAD1P1, SDC1, SDC3, SDC4, SDCBP2, SDE2, SDF2, SDHA, SDHAF3, SDHAF4, SDHAP2, SDHD, SDR39U1, SDS, SDSL, SEC11A, SEC14L1, SEC14L2, SEC14L4, SEC16A, SEC22A, SEC22B,
SEC22C, SEC24A, SEC24B, SEC24B-AS1, SEC24C, SEC24D, SEC31A, SEC62, SEC63, SECISBP2, SECISBP2L, SEH1L, SEL1L3, SELENOH, SELENOI, SELENOO, SELENOOLP, SELL, SEMA3A, SEMA3B, SEMA3C, SEMA3E, SEMA3F, SEMA4A, SEMA4B,
SEMA4C, SEMA4D, SEMA4F, SEMA5B, SEMA6A, SEMA6D, SEMA7A, SENP1, SENP6, SENP7, SEPHS1, SEPTIN1, SEPTIN5, SEPTIN7, SEPTIN7-DT, SEPTIN7P1, SEPTIN7P2, SEPTIN8, SEPTIN9, SERAC1, SERF2, SERGEF, SERHL, SERINC5, SERP1,
SERPINB6, SERPINE1, SERPINE2, SERTAD3, SERTAD3-AS1, SESN3, SETBP1, SETD1A, SETD2, SETD3, SETD5, SETDB1, SETMAR, SEZ6L, SF1, SF3A2, SF3A3, SF3B1, SF3B2, SF3B4, SF3B6, SFI1, SFMBT2, SFPQ, SFR1,
SFRP1, SFRP5, SFSWAP, SFT2D1, SFT2D2, SFT2D3, SFTPB, SGF29, SGIP1, SGK1, SGK3, SGMS1, SGPL1, SGPP1, SGPP2, SGSM2, SGTB, SH2B1, SH2B3, SH2D2A, SH2D3C, SH2D4B, SH2D5, SH3BGR, SH3BGRL,
SH3BGRL3, SH3BP2, SH3GL1, SH3KBP1, SH3PXD2A, SH3RF3, SH3TC1, SH3YL1, SHANK1, SHARPIN, SHB, SHBG, SHC1, SHC4, SHCBP1, SHF, SHFL, SHISA5, SHISA9, SHKBP1, SHLD1, SHLD2, SHLD2P1, SHLD3, SHOX2,
SHPRH, SHQ1, SIAH2, SIDT2, SIGIRR, SIK2, SIKE1, SIL1, SIMC1, SIN3A, SIN3B, SINHCAF, SIRAL2, SIRPB3P, SIRT2, SIRT3, SIRT4, SIRT6, SIRT7, SIVA1, SIX5, SKA3, SKAP1, SKAP2, SKIC2,
SKIDA1, SKIL, SKP1, SLA, SLAIN1, SLAIN2, SLBP, SLC12A5-AS1, SLC12A8, SLC12A9, SLC14A1, SLC15A4, SLC16A1, SLC16A5, SLC16A6, SLC17A5, SLC18B1, SLC19A2, SLC20A2, SLC22A13, SLC22A5, SLC23A2, SLC24A1, SLC25A10, SLC25A13,
SLC25A20, SLC25A22, SLC25A23, SLC25A26, SLC25A29, SLC25A30, SLC25A32, SLC25A33, SLC25A36, SLC25A37, SLC25A38, SLC25A40, SLC25A42, SLC25A45, SLC25A46, SLC25A5, SLC25A5-AS1, SLC25A51, SLC25A6, SLC26A1, SLC26A10P, SLC26A11, SLC26A4, SLC26A6, SLC26A8,
SLC27A1, SLC27A3, SLC27A5, SLC29A1, SLC29A4, SLC2A1, SLC2A12, SLC2A13, SLC2A5, SLC2A6, SLC2A8, SLC30A6, SLC30A6-DT, SLC33A1, SLC35A1, SLC35A2, SLC35A3, SLC35A4, SLC35A5, SLC35B1, SLC35D1, SLC35D4, SLC35E1, SLC35E3, SLC35F1,
SLC35F2, SLC35G1, SLC35H1, SLC36A1, SLC37A3, SLC38A2, SLC38A4-AS1, SLC38A5, SLC38A6, SLC38A8, SLC38A9, SLC39A1, SLC39A12-AS1, SLC39A14, SLC39A3, SLC39A9, SLC3A2, SLC40A1, SLC41A1, SLC41A2, SLC43A1, SLC43A3, SLC44A1, SLC44A2, SLC45A4,
SLC46A1, SLC48A1, SLC4A1AP, SLC4A2, SLC4A4, SLC4A5, SLC4A7, SLC50A1, SLC51A, SLC52A2, SLC60A1, SLC66A3, SLC67A1, SLC71A1, SLC75A1, SLC7A11, SLC7A6, SLC7A6OS, SLC7A8, SLC8A2, SLC9A1, SLC9A2, SLC9A3-OT1, SLC9A5, SLC9A6,
SLC9A8, SLC9B1, SLC9B2, SLC9D1, SLCO2B1, SLCO3A1, SLEAR, SLF1, SLFN12, SLFN13, SLFN5, SLIRP, SLIRP-OT1, SLK, SLMAP, SLN, SLTM, SLU7, SLX4IP, SLX9, SMAD2, SMAD3, SMAD5, SMAD6, SMAD7,
SMAP2, SMARCA2, SMARCA4, SMARCB1, SMARCC1, SMARCD1, SMARCD2, SMARCD3, SMC3, SMC4, SMCO1, SMG1, SMG1P1, SMG1P3, SMG1P4, SMG6, SMG7, SMG7-AS1, SMG8, SMIM12, SMIM14, SMIM14-DT, SMIM19, SMIM2-AS1, SMIM20,
SMIM26, SMIM30, SMIM45, SMKR1, SMPD3, SMPD4, SMPD4BP, SMS, SMU1, SMUG1, SMURF1, SMURF2, SMYD3, SMYD5, SNAPC2, SNAPC3, SNAPC4, SNAPC5, SNF8, SNHG1, SNHG10, SNHG11, SNHG17, SNHG20, SNHG32,
SNHG33, SNHG4, SNIP1, SNORA13, SNORA37, SNORA3B, SNORA50C, SNORD104, SNORD114-28, SNORD118, SNORD13, SNORD15A, SNORD25, SNORD26, SNORD27, SNORD3J, SNORD43, SNORD46, SNORD48, SNORD54, SNORD55, SNPH, SNRNP200, SNRNP35, SNRNP48,
SNRNP70, SNRPA, SNRPA1, SNRPC, SNRPD1, SNRPE, SNRPF, SNRPF-DT, SNRPG, SNTA1, SNTB2, SNTG2, SNU13, SNUPN, SNX1, SNX10, SNX10-AS1, SNX12, SNX15, SNX16, SNX17, SNX19, SNX20, SNX22, SNX24,
SNX25, SNX29, SNX29P2, SNX3, SNX30, SNX30-DT, SNX5, SNX6, SNX8, SOAT1, SOCS1, SOCS2, SOCS2-AS1, SOCS4, SOCS5, SOCS7, SOD1, SOD1P1, SOD2, SORBS1, SORBS3, SORD2P, SORL1, SORT1, SOS1,
SOS2, SOWAHCP5, SOX12, SOX13, SOX6, SOX8, SP1, SP100, SP110, SP140L, SP2, SP8, SPACA5, SPAG17, SPAG4, SPAG7, SPAG8, SPAG9, SPART, SPAST, SPATA1, SPATA2, SPATA24, SPATA7, SPATC1,
SPATS2, SPATS2L, SPCS1, SPDL1, SPECC1P2, SPEG, SPEN, SPG11, SPG21, SPHK1, SPHK2, SPI1, SPIN4, SPINK4, SPINT2, SPMIP8, SPN, SPOP, SPPL2A, SPPL2B, SPPL3, SPRED1, SPRED2, SPRING1, SPRY1,
SPRY2, SPRY3, SPRY4, SPRYD3, SPRYD4, SPRYD7, SPSB3, SPTA1, SPTAN1, SPTB, SPTBN1, SPTBN4, SPTBN5, SPTLC1, SPTLC2, SPTSSA, SQSTM1, SRBD1, SRC, SRCAP, SRCAP-AS1, SRD5A3, SRD5A3-AS1, SREBF1, SREBF2,
SREK1IP1, SRFBP1, SRGAP2, SRGAP3, SRGN, SRI, SRP19, SRP54, SRP72, SRRM1, SRRM2, SRRM5, SRRT, SRSF1, SRSF10, SRSF11, SRSF2, SRSF4, SRSF5, SRSF6, SS18, SS18L2, SSBP1, SSBP3, SSBP4,
SSC5D, SSR2, SSR4P1, SSTR3, SSTR5-AS1, SSU72, SSU72-AS1, SSUH2, ST18, ST20, ST20-MTHFS, ST3GAL1, ST3GAL2, ST3GAL3, ST3GAL5, ST6GAL1, ST6GALNAC4, ST7-AS1, ST7-OT4, ST8SIA1, ST8SIA4, STAG2, STAG3L1, STAG3L3, STAG3L4,
STAMBP, STAP1, STAP2, STAR, STARD10, STARD4, STARD6, STARD8, STAT1, STAT2, STAT3, STAT4, STAT6, STAU1, STAU2, STC2, STEAP3, STEEP1, STIM1, STIM2, STIM2-AS1, STIMATE, STIMATE-MUSTN1, STK10, STK11,
STK11IP, STK17B, STK24, STK3, STK35, STK4, STK4-DT, STKLD1, STMN3, STN1, STOML1, STOML2, STON1, STON2, STOX1, STPG1, STPG2, STRA6, STRADB, STRN, STRN3, STRN4, STT3B, STUB1, STUB1-DT,
STUM, STX10, STX16, STX16-NPEPL1, STX18, STX18-AS1, STX1A, STX3, STX4, STX5-DT, STX6, STX8, STXBP2, STXBP3, STXBP5-AS1, STYX, STYXL1, SUCLG1, SUDS3, SUFU, SUGCT, SUGT1, SUGT1-DT, SUGT1P4-STRA6LP-CCDC180, SULT1A2,
SULT6B1, SUMF2, SUMO1, SUMO2, SUN1, SUOX, SUPT16H, SUPT20H, SUPT6H, SUPT7L, SUPV3L1, SURF1, SURF2, SUSD3, SUSD4, SUV39H1, SVIL, SVIP, SWT1, SYAP1, SYCE1L, SYCN, SYCP2, SYK, SYMPK,
SYNC, SYNCRIP, SYNE2, SYNE3, SYNE3-AS1, SYNGAP1, SYNJ1, SYNJ2, SYNJ2BP, SYNJ2BP-COX16, SYPL1, SYT1, SYT10, SYT7, SYT9-AS1, SYTL1, SYTL3, SYVN1, SZRD1, SZT2, TAB2, TAB3, TACC1, TACC3, TACO1,
TACR2, TACSTD2, TADA1, TADA2A, TADA3, TAF1, TAF11, TAF13, TAF1A, TAF1A-AS1, TAF1D, TAF2, TAF4, TAF4B, TAF6L, TAF9, TAF9B, TAFA2, TAGLN2, TAL1, TAMALIN, TAMM41, TANC1, TANGO2, TANK,
TAOK1, TAP1, TAPBP, TARBP1, TARDBP, TARS1, TARS2, TASL, TASOR2, TASP1, TATDN1, TATDN3, TBATA, TBC1D1, TBC1D10A, TBC1D10B, TBC1D10C, TBC1D15, TBC1D16, TBC1D19, TBC1D2, TBC1D22A, TBC1D23, TBC1D24, TBC1D25,
TBC1D4, TBC1D5, TBC1D8, TBC1D8-AS1, TBCC, TBCD, TBCEL, TBCK, TBILA, TBKBP1, TBL1X, TBL1XR1, TBL3, TBP, TBPL1, TBR1, TBX1, TBX10, TBX21, TBX3, TBXAS1, TC2N, TCAF1, TCAIM, TCEA1,
TCEA2, TCEANC, TCF12, TCF25, TCF3, TCF4, TCF7, TCF7L2, TCFL5, TCHP, TCP1, TCP11L2, TCTA, TCTN1, TDP1, TDP2, TDRD3, TDRD7, TEAD2, TEC, TECPR1, TECR, TEDC1, TEDC2-AS1, TEF,
TEFM, TEMN3-AS1, TENT2, TEPSIN, TERF1, TERF2, TESMIN, TET2, TEX10, TEX14, TEX19, TEX2, TEX22, TEX261, TEX41, TF, TFAM, TFAP2A, TFB2M, TFDP1, TFDP2, TFE3, TFEB, TFF1, TFIP11,
TFIP11-DT, TFPT, TFR2, TG, TGFB1, TGFB2, TGFB3, TGFBR1, TGFBR2, TGIF1, TGIF2, TGILR, TGM2, TGM5, TGOLN2, TGS1, THADA, THAP1, THAP3, THAP4, THAP5, THAP7, THAP9, THAP9-AS1, THBS3,
THEM4, THEM6, THG1L, THNSL2, THOC1, THOC2, THOC3, THOC5, THRAP3, THSD4, THTPA, THUMPD1, THUMPD3, THYN1, TIAL1, TIAM1, TICAM1, TICAM2, TIGAR, TIGD1, TIGD2, TIGD7, TIMM10, TIMM13, TIMM17A,
TIMM21, TIMM22, TIMM29, TIMM44, TIMM50, TIMM8B, TIMMDC1, TIMP1, TINAGL1, TIPARP, TIPE1, TIPE2, TIPIN, TIPRL, TJP3, TK2, TKFC, TLCD1, TLCD3B, TLE1, TLE2, TLE3, TLE4, TLE5, TLE6,
TLK1, TLK2, TLR1, TLR4, TLR5, TLR6, TLR9, TM2D1, TM2D3, TM7SF2, TM7SF3, TM9SF1, TM9SF2, TM9SF4, TMA16, TMA7, TMBIM1, TMBIM4, TMC4, TMC5-AS1, TMC6, TMC8, TMCC1, TMCC1-DT, TMCC2,
TMCC3, TMCO1, TMCO4, TMED1, TMED10, TMED2, TMED7, TMED7-TICAM2, TMEFF1, TMEM101, TMEM102, TMEM105, TMEM106C, TMEM108, TMEM109, TMEM109-DT, TMEM11, TMEM11-DT, TMEM120B, TMEM127, TMEM129, TMEM130, TMEM135, TMEM138, TMEM139,
TMEM143, TMEM145, TMEM14B, TMEM14C, TMEM150A, TMEM156, TMEM161B, TMEM161B-DT, TMEM164, TMEM165, TMEM167B, TMEM167B-DT, TMEM170A, TMEM179, TMEM179B, TMEM18, TMEM18-DT, TMEM181, TMEM184B, TMEM191A, TMEM191C, TMEM198, TMEM198B, TMEM204, TMEM205,
TMEM208, TMEM210, TMEM213, TMEM219, TMEM220, TMEM225B, TMEM229B, TMEM230, TMEM233, TMEM234, TMEM235, TMEM243, TMEM245, TMEM248, TMEM266, TMEM267, TMEM268, TMEM277P, TMEM30A-DT, TMEM33, TMEM35B, TMEM37, TMEM39A, TMEM39B, TMEM43,
TMEM44, TMEM50A, TMEM59, TMEM62, TMEM63B, TMEM63C, TMEM64, TMEM65, TMEM67, TMEM68, TMEM69, TMEM70, TMEM74B, TMEM87B, TMEM8B, TMEM9, TMEM91, TMEM95, TMEM97, TMEM9B, TMPO-AS1, TMPPE, TMPRSS11F, TMPRSS3, TMSB10,
TMSB15B, TMSB4X, TMTC3, TMTC4, TMUB1, TMX2, TMX2-CTNND1, TMX3, TMX4, TNC, TNFAIP1, TNFAIP3, TNFRSF10A, TNFRSF10A-DT, TNFRSF10B-AS1, TNFRSF11A, TNFRSF11B, TNFRSF13C, TNFRSF14, TNFRSF19, TNFRSF1A, TNFRSF21, TNFRSF8, TNIK, TNIP1,
TNIP2, TNK1, TNK2, TNKS2, TNKS2-DT, TNNI2, TNNI3, TNNT1, TNNT2, TNPO1, TNPO2, TNPO3, TNRC18, TNRC6A, TNRC6C, TNS1, TNS3, TNS4, TNXB, TOB1, TOB1-AS1, TOB2, TOGARAM1, TOM1L2, TOMM40,
TOMM6, TOP1MT, TOP2B, TOP3B, TOPORS, TOR1A, TOR1AIP1, TOR1AIP2, TOR1B, TOR3A, TOR4A, TOX-DT, TOX2, TP53, TP53BP1, TP53I11, TP53I13, TP53INP2, TP53TG5, TPBG, TPD52, TPD52L2, TPH2, TPI1, TPI1P2,
TPK1, TPM1, TPM3, TPM4, TPR, TPRA1, TPRG1LP1, TPRKB, TPST2, TPT1, TRA2B, TRADD, TRAF1, TRAF2, TRAF3, TRAF3IP2-AS1, TRAF3IP3, TRAF4, TRAJ19, TRAJ23, TRAJ7, TRAK1, TRAK2, TRAM2-AS1, TRAP1,
TRAPPC12, TRAPPC13, TRAPPC14, TRAPPC2B, TRAPPC4, TRAPPC8, TRAPPC9, TRBV8-1, TRCR1, TRD-AS1, TRDD3, TRDMT1, TRDV2, TREML2, TRERF1, TREX1, TREX2, TRG-AS1, TRGC2, TRGV3, TRGV5, TRGV7, TRGV9, TRIAP1, TRIB1,
TRIB2, TRIB3, TRIM11, TRIM13, TRIM16, TRIM22, TRIM23, TRIM24, TRIM25, TRIM28, TRIM29, TRIM33, TRIM34, TRIM35, TRIM37, TRIM39, TRIM4, TRIM41, TRIM44, TRIM5, TRIM52, TRIM6, TRIM6-TRIM34, TRIM63, TRIM69,
TRIM7, TRIO, TRIOBP, TRIP10, TRIP11, TRIP12, TRIP13, TRIP4, TRIQK, TRMT1, TRMT10A, TRMT10B, TRMT10C, TRMT11, TRMT112, TRMT13, TRMT1L, TRMT2A, TRMT5, TRMT6, TRMT61B, TRMT9B, TRMU, TRPC4, TRPC6P5,
TRPM1, TRPM4, TRPM7, TRPS1, TRPV2, TRUB2, TSC1, TSC2, TSC22D1, TSC22D1-AS1, TSC22D2, TSC22D4, TSEN15, TSFM, TSKU, TSKU-AS1, TSLIG1, TSLIG2, TSLIG3B, TSLIG3C, TSLP, TSN, TSNAX, TSNAX-DISC1, TSNAX-DT,
TSPAN14, TSPAN3, TSPAN32, TSPAN4, TSPAN5, TSPAN9, TSPO, TSR1, TSR2, TSTD2, TSTD3, TTC13, TTC16, TTC19, TTC21A, TTC21B, TTC22, TTC24, TTC27, TTC28, TTC29, TTC3, TTC31, TTC38, TTC39A,
TTC39C, TTC39C-AS1, TTC4, TTC5, TTC7A, TTC8, TTC9, TTC9-DT, TTC9C, TTI1, TTI2, TTL, TTLL1, TTLL11, TTLL4, TTLL9, TTPA, TTYH1, TTYH3, TUBA1A, TUBA1C, TUBA3FP, TUBA4A, TUBA8, TUBB4A,
TUBB4B, TUBB8, TUBD1, TUBGCP3, TUBGCP6, TUFM, TULP4, TUT4, TUT7, TVP23A, TVP23B, TWF2, TWNK, TXLNA, TXLNB, TXNDC11, TXNDC12, TXNDC2, TXNDC5, TXNDC9, TXNL1, TXNL4A, TXNL4B, TYMS, TYRO3,
TYW2, TYW3, TYW5, TZMP1, U2AF1L4, U2AF2, U2SURP, U2SURP-AS1, U47924.1, U47924.2, U62631.1, UBA1, UBA3, UBA5, UBAC2, UBAC2-AS1, UBALD2, UBAP1, UBAP2L, UBASH3A, UBB, UBC, UBE2B, UBE2D1, UBE2D2,
UBE2D3, UBE2E1, UBE2G1, UBE2G2, UBE2H, UBE2I, UBE2L3, UBE2L5, UBE2L6, UBE2N, UBE2O, UBE2Q1, UBE2Q2P1, UBE2Q2P12, UBE2Q2P13, UBE2Q2P2, UBE2R2, UBE2S, UBE2T, UBE2V1P4, UBE2V2, UBE2W, UBE2Z, UBE3B, UBE3D,
UBE4A, UBFD1, UBIAD1, UBL5, UBN2, UBQLN1, UBQLN1-AS1, UBQLN2, UBR1, UBR2, UBR3, UBR4, UBR5, UBTD1, UBTD2, UBTF, UBXN10, UBXN2B, UBXN4, UBXN6, UBXN7, UBXN8, UCA1, UCHL1, UCHL1-DT,
UCHL5, UCK1, UCKL1, UCN2, UCP2, UFD1, UFL1, UFSP1, UFSP2, UGCG, UGT2A3, UGT2B7, UHRF2, UIMC1, ULK3, ULK4, UMPS, UNC13D, UNC45A, UNC50, UNC5A, UNK, UNKL, UNKL-AS1, UPF1,
UPF2, UPF3A, UPP1, UPP2, UQCC1, UQCC3, UQCC4, UQCC6, UQCRFS1-DT, UQCRH, UROD, UROS, USB1, USF1, USP10, USP11, USP12, USP13, USP15, USP16, USP19, USP2, USP20, USP22, USP24,
USP3, USP30, USP31, USP32, USP33, USP34, USP36, USP37, USP39, USP4, USP40, USP46, USP46-DT, USP48, USP49, USP5, USP53, USP54, USP6NL, USP8, USP9X, USPL1, UST, UTP11, UTP14A,
UTP15, UTP18, UTP23, UTP25, UTP3, UTP4, UTP6, UTRN, UTS2B, UVSSA, UXS1, VAC14, VAMP1, VAMP2, VAMP3, VANGL1, VAPA, VAPB, VARS2, VASP, VAT1, VAT1L, VAV1, VAV2, VAV3,
VAV3-AS1, VCF1, VCF2, VCPIP1, VCPKMT, VDAC1, VDAC1P13, VDAC3, VDR, VEGFA, VGLL4, VHL, VILL, VIM, VIM-AS1, VIPAS39, VIPR1, VIRMA, VIRMA-DT, VKORC1, VLDLR-AS1, VMAC, VMP1, VNN2, VOPP1,
VPS11, VPS13B, VPS13B-DT, VPS13C, VPS13D, VPS18, VPS26B, VPS26C, VPS29, VPS33A, VPS33B, VPS33B-DT, VPS37A, VPS37B, VPS37C, VPS37D, VPS41, VPS4B, VPS51, VPS51P1, VPS52, VPS54, VPS72, VPS8, VPS9D1,
VRK1, VRK2, VRK3, VSIG10, VTA1, VTRNA1-1, VWA1, VWA7, VWCE, WAC, WARS2-AS1, WASH3P, WASH6P, WASHC2A, WASHC5, WASL, WBP1, WBP4, WDFY2, WDFY4, WDHD1, WDPCP, WDR1, WDR20, WDR24,
WDR26, WDR31, WDR33, WDR36, WDR37, WDR41, WDR46, WDR53, WDR54, WDR5B, WDR7, WDR73, WDR74, WDR76, WDR81, WDR82, WDR83, WDR83OS, WDR89, WDR91, WDSUB1, WEE1, WEE2-AS1, WEE2P1, WFDC1,
WFDC3, WHR1, WIPF1, WIPF2, WIPI1, WIPI2, WIZ, WNK2, WNK4, WNT10A, WNT9A, WRAP53, WRAP73, WRNIP1, WSB2, WT1-AS, WTAP, WWC2, WWC2-AS1, WWP2, WWTR1, WWTR1-AS1, XBP1, XNDC1N, XPC,
XPNPEP1, XPNPEP2, XPO1, XPO6, XPO7, XPR1, XRCC3, XRN1, XRN2, XTBD1, XXYLT1, XYLB, XYLT1, XYLT2, YAE1, YAE1-DT, YAF2, YARS1, YARS2, YBEY, YDJC, YEATS2, YES1, YIF1A, YIF1B,
YIPF1, YIPF2, YIPF5, YJU2, YJU2B, YKT6, YME1L1, YPEL3, YPEL3-DT, YPEL4, YTHDC1, YTHDC2, YTHDF1, YTHDF2, YWHAB, YWHAG, YWHAQ, YWHAQP7, YWHAZ, Y_RNA, Z82244.2, Z83851.2, Z93241.1, Z93930.2, Z97198.1,
Z98752.4, Z98884.1, Z99774.1, ZAP70, ZAR1L, ZBED1, ZBED11, ZBED8, ZBTB1, ZBTB10, ZBTB11, ZBTB12, ZBTB17, ZBTB20, ZBTB20-AS4, ZBTB22, ZBTB25, ZBTB26, ZBTB33, ZBTB35, ZBTB37, ZBTB38, ZBTB40, ZBTB41, ZBTB42,
ZBTB43, ZBTB44, ZBTB44-DT, ZBTB45, ZBTB48, ZBTB6, ZBTB7B, ZBTB8A, ZBTB9, ZC2HC1A, ZC2HC1C, ZC3H10, ZC3H12A, ZC3H12D, ZC3H15, ZC3H4, ZC3H6, ZC3H7B, ZC3HAV1, ZCCHC18, ZCCHC2, ZCCHC24, ZCCHC7, ZCRB1, ZCWPW1,
ZDHHC14, ZDHHC16, ZDHHC17, ZDHHC1P1, ZDHHC20, ZDHHC5, ZDHHC7, ZDHHC8, ZEB2, ZEB2-AS1, ZFAND2B, ZFAND4, ZFAND5, ZFAT, ZFHX2, ZFP1, ZFP28, ZFP28-DT, ZFP30, ZFP36L1, ZFP62, ZFP64, ZFP91, ZFPL1, ZFPM1-AS1,
ZFPM2, ZFYVE1, ZFYVE21, ZFYVE26, ZGLP1, ZGPAT, ZHX1, ZHX1-C8orf76, ZHX3, ZIK1, ZKSCAN2, ZKSCAN2-DT, ZKSCAN4, ZKSCAN8, ZMAT1, ZMIZ1, ZMIZ1-AS1, ZMIZ2, ZMPSTE24, ZMYM1, ZMYM2, ZMYM3, ZMYM4, ZMYM5, ZMYM6,
ZMYND10, ZMYND8, ZNF12, ZNF14, ZNF141, ZNF143, ZNF143-AS1, ZNF146, ZNF148, ZNF155, ZNF16, ZNF160, ZNF165, ZNF169, ZNF174, ZNF175, ZNF181, ZNF182, ZNF184, ZNF185, ZNF195, ZNF20, ZNF202, ZNF212, ZNF213-AS1,
ZNF217, ZNF22, ZNF22-AS1, ZNF223, ZNF224, ZNF225, ZNF225-AS1, ZNF226, ZNF227, ZNF23, ZNF230, ZNF230-DT, ZNF232, ZNF233, ZNF235, ZNF236, ZNF24, ZNF248, ZNF25, ZNF25-DT, ZNF252P, ZNF256, ZNF26, ZNF263, ZNF264,
ZNF268, ZNF271P, ZNF274, ZNF276, ZNF277, ZNF280C, ZNF280D, ZNF282, ZNF283, ZNF286A, ZNF287, ZNF292, ZNF295-AS1, ZNF3, ZNF30, ZNF302, ZNF311, ZNF319, ZNF320, ZNF321P, ZNF324B, ZNF326, ZNF331, ZNF335, ZNF337,
ZNF337-AS1, ZNF33A, ZNF341, ZNF341-AS1, ZNF350, ZNF354A, ZNF354B, ZNF358, ZNF367, ZNF383, ZNF384, ZNF385A, ZNF385D-AS1, ZNF391, ZNF394, ZNF395, ZNF397, ZNF398, ZNF407-AS1, ZNF408, ZNF41, ZNF410, ZNF416, ZNF417, ZNF419,
ZNF420, ZNF426, ZNF426-DT, ZNF430, ZNF431, ZNF432, ZNF436-AS1, ZNF44, ZNF442, ZNF443, ZNF446, ZNF449, ZNF45, ZNF451, ZNF461, ZNF473, ZNF48, ZNF485, ZNF487, ZNF490, ZNF491, ZNF496, ZNF501, ZNF503, ZNF503-AS2,
ZNF510, ZNF513, ZNF516-AS1, ZNF524, ZNF528-AS1, ZNF529, ZNF529-AS1, ZNF540, ZNF541, ZNF544, ZNF547, ZNF548, ZNF554, ZNF555, ZNF557, ZNF558, ZNF565, ZNF567, ZNF568, ZNF56P, ZNF57, ZNF571, ZNF572, ZNF573, ZNF574,
ZNF576, ZNF578, ZNF581, ZNF582, ZNF582-DT, ZNF583, ZNF584, ZNF585B, ZNF586, ZNF587, ZNF596, ZNF609, ZNF614, ZNF616, ZNF621, ZNF623, ZNF628, ZNF630, ZNF639, ZNF641, ZNF644, ZNF646, ZNF649, ZNF652-AS1, ZNF654,
ZNF658, ZNF660, ZNF668, ZNF670, ZNF670-ZNF695, ZNF671, ZNF674, ZNF674-AS1, ZNF675, ZNF677, ZNF680, ZNF684, ZNF688, ZNF692, ZNF692-DT, ZNF699, ZNF702P, ZNF703, ZNF706, ZNF71, ZNF710, ZNF713, ZNF730, ZNF736, ZNF74,
ZNF740, ZNF747, ZNF75A, ZNF75D, ZNF76, ZNF764, ZNF767P, ZNF768, ZNF77, ZNF770, ZNF771, ZNF772, ZNF775, ZNF780B, ZNF781, ZNF782, ZNF786, ZNF787, ZNF790, ZNF791, ZNF799, ZNF8, ZNF8-DT, ZNF8-ERVK3-1, ZNF800,
ZNF813, ZNF821, ZNF827, ZNF83, ZNF831, ZNF839, ZNF841, ZNF843, ZNF85, ZNF852, ZNF865, ZNF875, ZNF878, ZNF879, ZNF890P, ZNF892, ZNF91, ZNF93, ZNHIT2, ZNRD2, ZNRF1, ZNRF2, ZNRF3-AS1, ZPBP, ZPR1,
ZRANB2, ZRANB2-DT, ZRANB3, ZSCAN1, ZSCAN16-AS1, ZSCAN20, ZSCAN25, ZSCAN26, ZSCAN30, ZSCAN31, ZSCAN32, ZSCAN9, ZSWIM3, ZSWIM4, ZSWIM5, ZSWIM6, ZSWIM7, ZSWIM8, ZSWIM9, ZYX, ZZZ3

Factor: MTA2 (metastasis associated 1 family member 2)
